Organism: Gallus gallus
Source: Gene Ontology annotations
Aspect: biological process
Evidence codes: IEA electronic annotation; ISS sequence or structural similarity

Genes annotated directly (1):
- SIX3 (SIX homeobox 3): involved in, IEA; ISS

GO term: neuroblast differentiation
The process in which a relatively unspecialized cell acquires specialized features of a neuroblast. There are at least four stages through which the pluripotent cells of epiblast or blastula become neuroblasts.
Identifier: GO:0014016
Parent terms: is a cell differentiation; part of generation of neurons
